nervous system development variant
Caenorhabditis elegans, WormEnrichr library Phenotype AutoRIF Predicted zscore

Set type: genes predicted for the term from their co-expression with genes already linked to it

Genes (200):
acy-1 acy-3 aex-3 ajm-1 alg-1 apa-2 apl-1 atgp-1 attf-4 B0198.3 bam-2 blmp-1 bug-1 C02B10.3 C11E4.6 C34F6.10 cdh-1 cdh-3 cdh-9 cfi-1 che-3 cla-1 clc-8 cpna-5 crb-1
cst-2 ctbp-1 daf-3 ddr-1 ddr-2 deb-1 dep-1 dgk-1 dip-2 dlg-1 dnbp-1 dre-1 dys-1 egl-10 egl-15 egl-19 egl-2 egl-30 egl-44 egl-8 emb-9 ephx-1 eps-8 exc-7 F10G8.8
F11D5.1 F14B8.5 F21C10.7 F25F8.1 F28E10.1 F32B5.7 F33G12.6 F42C5.9 F43B10.1 F46H5.4 F54C8.6 F54E4.3 fdgt-1 fln-2 fmi-1 fmil-1 frm-3 frm-5.1 gbb-1 gfrl-1 gid-2 gldi-9 gogo-1 gpb-1 grdn-1
H11E01.3 hda-4 hif-1 hlb-1 hum-4 igcm-1 inx-1 jac-1 jmjd-3.1 jnk-1 jph-1 K05F1.6 K09F5.6 kin-2 klc-2 klp-4 kpc-1 lad-2 ldb-1 let-2 let-805 lev-10 lin-14 lin-17 lin-2
lin-59 lrch-1 lrk-1 lrp-2 madd-2 magi-1 max-1 mig-10 mig-39 mig-6 miz-1 mpz-1 mrp-1 myrf-2 ncam-1 nep-21 nhr-3 nlr-1 nrx-1 pat-2 pitp-1 plc-1 plx-2 ptp-1 ptp-3
ptrn-1 qui-1 R03H10.2 rbc-1 rga-9 rhgf-1 rig-1 rig-3 rpm-1 rrc-1 rsf-1 sad-1 sax-3 scd-1 set-19 shn-1 slo-1 sma-9 spc-1 spv-1 sup-37 syd-1 syd-2 syg-1 syg-2
T23F2.2 T28D6.4 tag-278 tax-6 ten-1 tln-1 tmem-24 toca-1 tpa-1 ttx-1 ttyh-1 tub-2 uig-1 unc-10 unc-104 unc-112 unc-13 unc-14 unc-16 unc-18 unc-2 unc-33 unc-36 unc-41 unc-44
unc-51 unc-53 unc-6 unc-64 unc-68 unc-70 unc-73 unc-79 unc-80 unc-82 unc-83 unc-9 vab-10 W01C8.5 W03G11.4 wdfy-3 wdr-62 Y39G10AR.11 Y43F8C.3 Y64G10A.7 Y75B8A.6 zag-1 zfh-2 ZK287.1 zoo-1
